Organism: Homo sapiens
Source: ChIP-Atlas target genes
Method: ChIP-seq peaks within 1 kb of the transcription start site, averaged over public experiments; at most 1,000 genes are listed

Genes ranked by mean peak score (42):
WDR74, DNAJB4, SIRT4, USP17L5, USP17L30, USP17L29, USP17L28, USP17L27, USP17L26, USP17L25, USP17L24, OPLAH, DDAH2, C12orf57, POLDIP3, GSTA4, TTI2, EXOSC6, RBBP5, HNRNPH1, NUP214, SCAMP3, H4C12, H2BC5, H4C3,
TOP3B, H2BC11, H2AC11, PPP6R3, SLC35A2, MRPL40, HIRA, GAGE2C, GAGE2B, GAGE2A, SMG7, PRKRIP1, BMS1, SUMF2, PPIL2, H1-2, RGL2

Factor: ZNF518B (zinc finger protein 518B)
